stress response to metal ion
Caenorhabditis elegans, Gene Ontology annotations

Any process that results in a change in state or activity of a cell or an organism (in terms of movement, secretion, enzyme production, gene expression, etc.) as a result of a disturbance in organismal or cellular homeostasis caused by a metal ion stimulus.

Identifier: GO:0097501
Synonyms: response to metal ion stress
Parent terms: is a response to stress; is a response to metal ion
Child terms with annotated genes: stress response to copper ion (8); stress response to cadmium ion (12); stress response to zinc ion (3)
Aspect: biological process
Evidence codes: IEA electronic annotation; IGI genetic interaction; IMP mutant phenotype

Genes annotated directly (1):
- mrp-1 (ABC-type glutathione-S-conjugate transporter): involved in, IGI with unc-31 PMID:15983401; IGI with pgp-1, pgp-3 PMID:8947035; IMP PMID:8947035

Genes annotated directly: involved in, IEA (5):
F22H10.2, F53A9.1, F53A9.6, F53A9.7, kreg-1

Further genes annotated to more specific terms (16):
- cdf-1 (Cation diffusion facilitator family protein 1;Zinc transporter 1)
- cdr-1 (CaDmium Responsive)
- cdr-2 (CaDmium Responsive)
- cdr-3 (CaDmium Responsive)
- cdr-4 (CaDmium Responsive)
- fshr-1 (G-protein coupled receptors family 1 profile domain-containing protein)
- hmt-1 (Heavy metal tolerance factor 1)
- kgb-1 (GLH-binding kinase 1)
- lys-3 (Lysozyme-like protein 3)
- mek-1 (Dual specificity mitogen-activated protein kinase kinase mek-1)
- natc-1 (Protein MAK10 homolog)
- pcs-1 (Glutathione gamma-glutamylcysteinyltransferase)
- pgp-3 (Multidrug resistance protein pgp-3)
- pgp-4 (P-GlycoProtein related)
- pgp-5 (P-GlycoProtein related)
- pgp-7 (P-GlycoProtein related)
